Organism: Macaca mulatta
Source: Gene Ontology annotations
Aspect: biological process
Evidence codes: IEA electronic annotation

Genes annotated directly (2):
- PTX3 (pentraxin 3): involved in, IEA
- APCS (amyloid P component, serum): involved in, IEA

GO term: negative regulation by host of viral glycoprotein metabolic process
A process in which a host organism stops, prevents or reduces the frequency, rate or extent of viral glycoprotein metabolic process.
Identifier: GO:0044871
Parent terms: is a host-mediated suppression of viral proces; is a modulation by host of viral glycoprotein metabolic process; is a negative regulation of viral process; is a negative regulation of glycoprotein metabolic process
